MP_ABNORMAL_ENAMEL_MORPHOLOGY
Mus musculus, MSigDB 2026.2.Mm, Mammalian Phenotype Ontology

any structural anomaly of the hard outer coating of the exposed portion of the tooth

Exact source: MP:0002576

Members (47):
- Arhgap29 (Rho GTPase activating protein 29)
- Msx2 (msh homeobox 2)
- Wdr72 (WD repeat domain 72)
- Slc24a4 (solute carrier family 24 (sodium/potassium/calcium exchanger), member 4)
- Fgf10 (fibroblast growth factor 10)
- Dmp1 (dentin matrix protein 1)
- Mast4 (microtubule associated serine/threonine kinase family member 4)
- Tgfb1 (transforming growth factor, beta 1)
- Relt (RELT tumor necrosis factor receptor)
- Acp4 (acid phosphatase 4)
- Lrp4 (low density lipoprotein receptor-related protein 4)
- Nfe2l2 (nuclear factor, erythroid derived 2, like 2)
- Pax9 (paired box 9)
- Sp6 (trans-acting transcription factor 6)
- Slc4a4 (solute carrier family 4 (anion exchanger), member 4)
- Ptch1 (patched 1)
- Klk4 (kallikrein related-peptidase 4 (prostase, enamel matrix, prostate))
- Ltbp3 (latent transforming growth factor beta binding protein 3)
- Amelx (amelogenin, X-linked)
- Odaph (odontogenesis associated phosphoprotein)
- Tnn (tenascin N)
- Agpat2 (1-acylglycerol-3-phosphate O-acyltransferase 2)
- Adgrf2 (adhesion G protein-coupled receptor F2)
- Lama3 (laminin, alpha 3)
- Gja1 (gap junction protein, alpha 1)
- Slc10a7 (solute carrier family 10 (sodium/bile acid cotransporter family), member 7)
- Enam (enamelin)
- Itga11 (integrin alpha 11)
- Vwde (von Willebrand factor D and EGF domains)
- Cnnm4 (cyclin M4)
- Runx2 (runt related transcription factor 2)
- Mmp20 (matrix metallopeptidase 20 (enamelysin))
- Fam20c (FAM20C, golgi associated secretory pathway kinase)
- Irx1 (Iroquois homeobox 1)
- Sp3 (trans-acting transcription factor 3)
- Nectin1 (nectin cell adhesion molecule 1)
- Bcl11b (B cell leukemia/lymphoma 11B)
- Lamc2 (laminin, gamma 2)
- Edaradd (EDAR associated via death domain)
- Rogdi (rogdi homolog)
- Fam20a (FAM20A, golgi associated secretory pathway pseudokinase)
- Eda (ectodysplasin-A)
- Amtn (amelotin)
- Pitx2 (paired-like homeodomain transcription factor 2)
- Grem2 (gremlin 2, DAN family BMP antagonist)
- Postn (periostin, osteoblast specific factor)
- Ambn (ameloblastin)
